Toll-like receptor 4 binding
Gallus gallus, Gene Ontology annotations

Binding to a Toll-like 4 protein, a pattern recognition receptor that binds bacterial lipopolysaccharide (LPS) to initiate an innate immune response.

Identifier: GO:0035662
Synonyms: TLR4 binding
Parent terms: is a Toll-like receptor binding
Aspect: molecular function
Evidence codes: IBA biological aspect of ancestor; IEA electronic annotation

Genes annotated directly (2):
- LY96 (lymphocyte antigen 96): enables, IEA
- TIRAP (TIR domain containing adaptor protein): enables, IBA; IEA
